Organism: Xenopus laevis
Source: Alliance of Genome Resources disease annotations
Evidence codes: IEA electronic annotation

Associated genes (2):
- cib2.L (calcium and integrin binding family member 2 L homeolog): implicated via orthology, IEA based on CIB2 (Hsa)
- cib2.S (calcium and integrin binding family member 2 S homeolog): implicated via orthology, IEA based on CIB2 (Hsa)

Disease: autosomal recessive nonsyndromic deafness 48
An autosomal recessive nonsyndromic deafness that has material basis in mutation in the CIB2 gene on chromosome 15q25.
Identifier: DOID:0110505
Synonyms: autosomal recessive deafness 48; AUTOSOMAL RECESSIVE NONSYNDROMIC HEARING LOSS 48; DFNB48
Parent terms: is a autosomal recessive nonsyndromic deafness
